Set: Colon (Non-Specific) Lesion
Species: Homo sapiens
Database: Harmonizome dataset DisGeNET Gene-Disease Associations
Link: https://www.disgenet.org/browser/0/1/0/C0742597
Set type: disease
Association: gene-disease associations curated from genetic association studies
Measurement: genetic association by data aggregation from genome-wide association and other genetic association studies

Genes (9):
ERBB2, IL5, KIT, LACC1, LGALS3, MYB, RAG2, SMAD3, TP53
